Organism: Homo sapiens
Source: KEA3, HIPPIE library
Content: binding partners from HIPPIE

Interacting proteins (30):
- ATG14 (autophagy related 14)
- BECN1 (beclin 1)
- CEP43 (centrosomal protein 43)
- CEP55 (centrosomal protein 55)
- DVL2 (dishevelled segment polarity protein 2)
- EGLN3 (egl-9 family hypoxia inducible factor 3)
- ESR2 (estrogen receptor 2)
- HECTD1 (HECT domain E3 ubiquitin protein ligase 1)
- JADE2 (jade family PHD finger 2)
- KRIT1 (KRIT1 ankyrin repeat containing)
- MAP1LC3C (microtubule associated protein 1 light chain 3 gamma)
- MAPRE1 (microtubule associated protein RP/EB family member 1)
- MOV10 (Mov10 RNA helicase)
- NRBF2 (nuclear receptor binding factor 2)
- NTRK1 (neurotrophic receptor tyrosine kinase 1)
- NXF1 (nuclear RNA export factor 1)
- PARD6A (par-6 family cell polarity regulator alpha)
- PIK3C3 (phosphatidylinositol 3-kinase catalytic subunit type 3)
- RIPK4 (receptor interacting serine/threonine kinase 4)
- RRBP1 (ribosome binding protein 1)
- RUBCN (rubicon autophagy regulator)
- SNW1 (SNW domain containing 1)
- TGOLN2 (trans-golgi network protein 2)
- TTN (titin)
- UVRAG (UV radiation resistance associated)
- XPO1 (exportin 1)
- XRCC3 (X-ray repair cross complementing 3)
- YWHAB (tyrosine 3-monooxygenase/tryptophan 5-monooxygenase activation protein beta)
- YWHAG (tyrosine 3-monooxygenase/tryptophan 5-monooxygenase activation protein gamma)
- ZBTB24 (zinc finger and BTB domain containing 24)

Kinase: PIK3R4 (phosphoinositide-3-kinase regulatory subunit 4)
